engulfment of apoptotic cell (GO:0043652)
Caenorhabditis elegans, WormEnrichr library GO Biological Process 2018

Set type: genes annotated to a Gene Ontology biological process

Genes (17):
- lis-1 (Lissencephaly-1 homolog)
- ced-2 (Cell death abnormality protein 2;SH3 domain-containing protein)
- mom-5 (Protein mom-5)
- ced-10 (Ras-related protein ced-10)
- ced-5 (Dedicator of cytokinesis protein 1)
- gsk-3 (Glycogen synthase kinase-3)
- unc-73 (CRAL-TRIO domain-containing protein;DH domain-containing protein;Rho guanine nucleotide exchange factor 26;Triple functional domain protein)
- ced-1 (Cell death abnormality protein 1)
- psr-1 (Bifunctional arginine demethylase and lysyl-hydroxylase psr-1;JmjC domain-containing protein)
- ced-12 (Cell death abnormality protein 12)
- apr-1 (Adenomatous polyposis coli protein;Adenomatous polyposis coli protein-related protein 1)
- ced-8 (Cell death abnormality protein 8)
- mig-2 (Ras-related C3 botulinum toxin substrate 1;Signal recognition particle protein)
- ced-6 (Cell death protein 6)
- ced-7 (ABC transporter ced-7;ABC transporter domain-containing protein)
- nex-1 (Annexin)
- Y71H2AM.12 (Ras-related protein Rab-18)
